Organism: Homo sapiens
Source: miEAA, GO Annotations indirect mature

microRNAs (217):
hsa-miR-6747-3p hsa-miR-128-3p hsa-miR-6509-5p hsa-miR-944 hsa-miR-6129 hsa-miR-6741-3p hsa-miR-6778-3p hsa-miR-140-5p hsa-miR-548ah-5p hsa-miR-6757-3p hsa-miR-302a-3p hsa-miR-203a-3p hsa-miR-4728-5p hsa-miR-7977 hsa-miR-4722-3p hsa-miR-6785-5p hsa-miR-6746-5p hsa-miR-6891-5p hsa-miR-135a-5p hsa-miR-6883-5p hsa-miR-1321 hsa-miR-26b-5p hsa-miR-6873-5p hsa-miR-6512-3p hsa-miR-4516
hsa-miR-106b-5p hsa-miR-891a-3p hsa-miR-6840-3p hsa-miR-942-3p hsa-miR-6890-3p hsa-miR-6856-5p hsa-miR-32-5p hsa-miR-4684-3p hsa-miR-6791-3p hsa-miR-6720-5p hsa-miR-4530 hsa-miR-6794-5p hsa-miR-603 hsa-miR-106a-3p hsa-miR-20a-5p hsa-miR-519a-3p hsa-miR-367-3p hsa-miR-373-3p hsa-miR-302e hsa-miR-6727-3p hsa-miR-6784-3p hsa-miR-664a-5p hsa-miR-363-3p hsa-miR-6761-5p hsa-miR-526b-3p
hsa-miR-891a-5p hsa-miR-4273 hsa-miR-6760-5p hsa-miR-2054 hsa-miR-8485 hsa-miR-6511a-3p hsa-miR-4520-2-3p hsa-miR-378a-5p hsa-miR-3180-5p hsa-miR-338-3p hsa-miR-4726-3p hsa-miR-6127 hsa-miR-4739 hsa-miR-7703 hsa-miR-4720-3p hsa-miR-6731-5p hsa-miR-383-5p hsa-miR-92b-3p hsa-miR-520d-3p hsa-miR-1976 hsa-miR-3620-3p hsa-miR-564 hsa-miR-6133 hsa-miR-4284 hsa-miR-335-5p
hsa-miR-1912-3p hsa-miR-4324 hsa-miR-4802-3p hsa-miR-520a-3p hsa-miR-1915-3p hsa-miR-24-3p hsa-miR-6739-3p hsa-miR-7850-5p hsa-miR-4323 hsa-miR-544b hsa-miR-3927-3p hsa-miR-6797-3p hsa-miR-8063 hsa-miR-6077 hsa-miR-154-5p hsa-miR-4325 hsa-miR-425-3p hsa-miR-1253 hsa-miR-302d-5p hsa-miR-548ao-5p hsa-miR-519d-3p hsa-miR-2115-3p hsa-miR-92a-3p hsa-miR-4293 hsa-miR-548ax
hsa-miR-124-3p hsa-miR-891b hsa-miR-520e-3p hsa-miR-6836-3p hsa-miR-3185 hsa-miR-548aw hsa-miR-7152-5p hsa-miR-6758-5p hsa-miR-1307-3p hsa-miR-6771-5p hsa-miR-3173-3p hsa-miR-200a-3p hsa-miR-4772-5p hsa-miR-765 hsa-miR-4306 hsa-miR-6130 hsa-miR-200b-3p hsa-miR-568 hsa-miR-372-3p hsa-miR-1304-3p hsa-miR-199a-5p hsa-miR-6797-5p hsa-miR-484 hsa-miR-6862-3p hsa-miR-302b-3p
hsa-miR-6829-3p hsa-miR-141-3p hsa-miR-1-3p hsa-miR-4784 hsa-miR-1183 hsa-miR-98-5p hsa-miR-5703 hsa-miR-4716-3p hsa-miR-744-3p hsa-miR-519c-3p hsa-miR-4699-5p hsa-miR-7-5p hsa-miR-4794 hsa-miR-199b-5p hsa-miR-3150b-3p hsa-miR-520c-3p hsa-miR-7111-5p hsa-miR-4800-3p hsa-miR-149-3p hsa-miR-3175 hsa-miR-4531 hsa-miR-4772-3p hsa-miR-1468-3p hsa-miR-106a-5p hsa-miR-302c-3p
hsa-miR-200c-3p hsa-miR-302d-3p hsa-miR-9-5p hsa-miR-520b-3p hsa-miR-4520-3p hsa-miR-6870-5p hsa-miR-6764-5p hsa-miR-17-5p hsa-miR-196b-5p hsa-miR-4510 hsa-miR-6076 hsa-miR-6865-3p hsa-miR-3189-5p hsa-miR-4638-5p hsa-miR-181a-5p hsa-miR-892b hsa-miR-1229-3p hsa-miR-5589-3p hsa-miR-3074-5p hsa-miR-5698 hsa-miR-3609 hsa-miR-135b-5p hsa-miR-4529-3p hsa-miR-889-5p hsa-miR-196a-5p
hsa-miR-93-5p hsa-miR-4434 hsa-let-7b-5p hsa-miR-4644 hsa-miR-5693 hsa-miR-519b-3p hsa-miR-204-5p hsa-miR-4796-3p hsa-miR-526b-5p hsa-miR-7156-5p hsa-miR-5701 hsa-miR-183-5p hsa-miR-375-3p hsa-miR-548f-5p hsa-miR-181b-5p hsa-miR-181c-5p hsa-miR-6849-3p hsa-miR-5001-3p hsa-miR-185-5p hsa-miR-4723-5p hsa-miR-429 hsa-miR-4698 hsa-miR-1249-5p hsa-miR-8085 hsa-miR-25-3p
hsa-miR-943 hsa-miR-383-3p hsa-miR-6770-5p hsa-miR-4756-5p hsa-miR-548x-5p hsa-miR-548aj-5p hsa-miR-1200 hsa-miR-34a-5p hsa-miR-20b-5p hsa-miR-302b-5p hsa-miR-6511b-3p hsa-miR-548g-5p hsa-miR-424-5p hsa-miR-331-5p hsa-miR-6831-5p hsa-miR-1295b-5p hsa-miR-1825

microRNA set: intestinal epithelial cell differentiation (GO:0060575)
